Set: LP1
Species: Homo sapiens
Database: Harmonizome dataset CCLE Cell Line Gene Expression Profiles
Set type: cell line
Association: gene-cell line associations by differential expression of gene across cell lines
Measurement: gene expression by microarray

High expression (870):
CBY2, AKAP3, SUPT3H, C1orf21, DUSP28, PLEKHH3, RNF32, HTR2C, UBE2QL1, CALML4, SRGAP2, CELF6, WBP2NL, CORO7, CDYL, ERVK13-1, HS1BP3, ZBTB22, ABCD2, TMEM175, AGK, RETREG3, MYL5, KIF21B, DCAF8,
LINC00494, ZNF394, LIMD1, TRADD, ZNF75A, LOC646762, SF3B2, PPP1R2, LOC100130992, CDNF, SGSH, SIRT3, PRMT2IP, METTL18, CTSO, CBX4, MRPS14, IRF4, CASP8, ZNF862, SRBD1, INTS12, PPM1M, DUSP22, GAS2,
DNAJC30, RNPEPL1, CLN6, FLJ31104, CCR10, PATL2, LOC100506476, IGHV4-31, C21orf91-OT1, NRG2, LOC100507468, FBXL9P, SNX32, VPS37B, TSEN15, EDEM3, RENBP, SRSF6, WDPCP, RNF19A, ADAR, TEX22, PIGM, CCDC32, TUBG2,
CREBRF, WDR45, TPP1, CDC73, EIF2AK3, SRPK2, HERPUD1, ASB16, CNDP2, TMEM101, ATOSA, PEX11B, IDNK, CFLAR, STAT2, COX7A2L, NHEJ1, HAX1, SMCR8, SCAMP3, STBD1, KCTD18, GPBP1, TTLL1, PAFAH1B1,
TERT, TMCO1, MORC2, C6orf52, RAB33A, GOLGA6L2, TMC8, TIGD7, ST3GAL6, FAM66C, SPSB3, LOC100289361, CFAP68, SESN2, HLCS, HPS1, LINC01023, ZGPAT, RNF32-DT, C21orf91, DCTD, STX5, SFXN4, TP53INP1, WDR17,
DNAAF1, BMP8A, FBH1, ZNF200, WHAMM, NFE2L1, HEXA-AS1, ZBTB38, PHF21A, ADPGK, RO60, SLC26A11, DYRK1A, LOC653739, CCDC110, FBXO40, IGLV3-10, IFI35, ANO5, GPR63, LOC100147773, DENND4B, RMDN3, AGA, NUDT18,
YY1AP1, TMCC3, DEDD, CPEB3, PLEKHA7, VPS39, SLC24A1, SLC25A45, NFKBIL1, SYF2, LOC644794, SSR2, ERCC4, PRPF18, ASNS, NEURL2, CHFR, SND1, MEIG1, KLHDC4, NCSTN, FMNL1, ITM2C, CAMKK2, ELAC1,
DNAJB9, ZBP1, PHYKPL, LOC283070, NOTCH2, RNF170, KRTAP11-1, FMO4, C11orf71, CREB3L2, SERF2, LINC00612, SWT1, H1-10, RAD21-AS1, NAP1L2, SPCS3, LITAF, ATXN2L, APOBEC4, RNF103, MTHFSD, GHITM, SLC9B1, OGFOD2,
CRTC2, TSC22D3, ST7-AS1, FAM114A2, CASP10, LINC01590, CSNK2A2, PBXIP1, NKIRAS1, AARS1, PABPC4, CSN2, CLEC7A, GAA, BCL2, DNAH2, NUDT17, KLF13, PIGZ, H4C8, PPOX, PMVK, SAMD9L, CHST12, SELPLG,
LGMN, RORA, TXNDC11, TAFAZZIN, TMEM192, TAF6L, NKRF, XPOT, ERP44, PEX19, TRMT10A, DNAJB2, UNC13B, CYB5R1, SNX25, MYRF-AS1, LRP2BP, PAQR6, HLA-DQB2, KLF6, CAMK2A, CAMK1D, ATXN1L, H2BC21, EXOC2,
SNRK, METTL25B, DET1, IGFLR1, TRMT1L, STK10, ANKRD12, PEX16, SNTB1, METTL16, UAP1, SSTR3, HOMER3, CCNDBP1, SNAPIN, DMTF1, CBX3P2, NARS1, CRADD, PRDM10-DT, LOC100130357, KIAA1217, NBEAL1, DPY19L2P3, SEL1L,
MYOM2, BMAL1, COMMD3, INO80D, GDF9, PEX39, SH2B2, ZCCHC8, ISG20, GLT8D1, MXI1, ZNF275, PSMB4, LOC283693, CFAP69, ASXL2, ARNT, LOC100507670, PIGC, XRN1, MRPL53, TBC1D17, EHBP1L1, DNAJC1, HVCN1,
LOC100507291, LOC440173, DYNLRB2, GUSBP11, NXF1, INSR, PI4KB, MID2, RHBDD1, POLL, TMEM140, NSMCE3, LOC285768, LAX1, ISCU, HBS1L, PRDM1, EFCAB6, OTUD5, RAB9A, TNFRSF17, MEF2C, RXFP3, BOLA1, KLLN,
OSTC, IGLL3P, DIP2C, TRIM21, KLHDC9, SLAMF7, SLC4A1AP, TBCEL, SLC33A1, SHMT2, DNAJC27-AS1, ATP6V1E2, HSDL1, MED9, FICD, TMC6, HSBP1L1, DAP3, ANKRD37, GUCY1A1, TMEM150A, COPG1, RFLNB, DNAH1, KANK1,
MMGT1, ZNF391, REL, LOC100507564, COL18A1-AS1, IRF7, ATF6, PLAAT2, FLJ37035, ANKMY1, CUL7, PUS3, SCNN1B, TADA2B, PSKH1, HEMK1, ZEB1-AS1, RAB36, NFX1, VXN, TNFRSF13B, FOXO3, TRHR, PAOX, LOC729506,
LYSMD3, LIME1, NIT1, H2AC8, BRPF3, GIGYF2, AMDHD2, PGGHG, ZRANB1, ITGB7, HLA-C, ENPP4, DDX59, RPRD2, SLC25A16, LETMD1, FHIT, RRAGC, CD28, PPP3CC, BTG2, GAB1, BMF, LCORL, STK4,
RNF2, HLA-F, TERF2IP, C17orf67, CCT3, POLR3B, DHX38, H2BC5, SYNGR2, KLF2, TRIM35, TMEM255A, RALYL, RNF122, RHOQ, NMRK1, ERN1, IL3, CHST15, SNX18, COQ5, OR5P3, TRIM25, SNORA72, SCAND3,
ARHGEF12, CARF, CCDC159, ALDH1L2, NEK11, METTL13, WNT1, SCPEP1, HCG11, POLR3C, TOLLIP, TUT7, GLDC, LETM1, C15orf40, SEC24C, MARS1, ATF6B, FTCDNL1, KCNJ1, TMEM208, DNAH17, SOCS2, GHDC, SND1-IT1,
SLC38A7, ARHGAP17, RPP38, EIF4E3, RAPGEF2, ARHGEF2, DICER1-AS1, NCALD, CECR3, CXXC4, SLC25A20, HLA-G, FBXO39, ZSCAN30, RPUSD2, ARFGEF2, CNPPD1, KLF8, COX15, SETBP1, KATNAL2, CAGE1, LOC286083, POU6F1, TAS2R38,
ZFAND2B, RNF115, TRRAP, IBSP, CYTH1, LDLRAP1, STEAP1, ZNF572, AMPD1, SMAD1, RSL24D1, LRP12, RNF148, LOC100506083, DXO, SYCE3, LOC100652972, ING3, MFSD11, USP14, SERP1, SNAPC5, POGK, UBA5, NSD2,
EMC2, TOR3A, MRPL9, SUB1, SEPTIN6, KAT5, RELN, EVI2A, CDIP1, ATG4A, PCM1, CSTF2T, VPS33A, TOM1, SUPT6H, FNDC3A, LHFPL4, USP21, UFSP2, DTHD1, YWHAH-AS1, ZNF213, VPS18, NCK1, MDH1,
HBP1, PDE3B, EPHX2, PIM3, EIF4EBP1, SCYL3, DNAJC19, SPG11, GUCY2F, ZNF425, CYP3A43, SLC6A9, MB21D2, RHOB, H2BC6, H2AC17, LINC02145, CLK2, MIR4453HG, PCK2, PIM2, GPRC5D, C17orf78, GIMAP1, GPR61,
RASA2, WDR81, IGLV2-14, NUDT9P1, KLHL10, SPCS1, MCPH1, SETDB1, PCED1A, CCDC7, MANEA, TRPM8, ST3GAL5, TCN2, LOC100270804, WASHC5, IL6R, GYG1, TSPAN33, PCMTD1, EPC1, HARBI1, ANKRD46, CLEC1A, GTSE1-DT,
HEXA, HS3ST4, ERICH3, UVRAG-DT, EXOC4, LMBR1L, ZNF276, SMIM29, IL2RG, DERL1, KLHL20, ADAMTS20, TECPR1, IGF1, RNF113A, CCT6B, FANCF, SLC3A2, ARIH2OS, WBP1L, TRIB1, BCDIN3D, MS4A6E, MUS81, ANAPC16,
HSPA13, SLC25A31, HDDC3, PQBP1, NFIL3, GRIK4, FBXL15, ZNF277, BAHD1, CEP68, TTI2, AHNAK, SNHG32, NIBAN1, DHX58, SEC61B, SESN1, STAT6, MST1, PTK2B, H2BC10, LOC401068, INTS5, LOC728743, CCPG1,
WDR25, STKLD1, OGA, PDPR, RBM48, URB1-DT, UBE2B, MCL1, ZFAND1, C1orf226, NEU1, ZBTB37, POU2AF1, HDHD2, MBD1, HCFC2, RAB11FIP2, ANXA7, LOC100507501, PCGF5, DGKE, TMEM168, DEFB121, LOC388692, ZNF740,
IFNAR1, N4BP1, CEP350, BACH1, BMP8B, SLC25A2, TSPAN31, PRCC, RPP25L, PSMD4, CAPN10, CIMAP2, SEC24B-AS1, LOC100507311, ZNF804A, RFX5, GSPT2, KCNA3, ZNF766, DUSP12, CYP2E1, HSD17B8, VPS72, ZNF500, HMCES,
LOC100505932, GPR50, PSMD7, ACBD6, IQCB1, MRPS18B, NECTIN3-AS1, ANKEF1, LRRC4C, LINC01599, ADM2, SLC9A8, VAMP2, FAM89B, B4GALT3, OXLD1, CALCOCO1, ADD1, METTL21C, EIF3A, OSTCP1, UBE2J1, RETREG2, P2RX7, ECPAS,
CTNS, CWF19L2, EPCIP-AS1, JMY, FAM149B1, ECI1, DENND10P1, ZBTB3, SLC16A14, SLC25A5-AS1, SPATS2, INHBE, LOC339352, PLEKHM3, PHF8, DPY19L1P1, MAS1, VPS11, MRPL24, SEC14L3, TEPSIN, NDST2, MZB1, NLRX1, TSPEAR,
GARS1, CCDC38, MTRR, STIM1, UBALD2, GABARAPL2, PLCL2, RRAGD, NACA, EXOSC1, PLPP6, ZNF263, LOC100506713, YPEL3, UVSSA, HLA-E, ASF1A, MAGEH1, OR1J4, IL10RA, CC2D1B, ZNF33A, GATB, JCHAIN, LENEP,
CFAP70, ETFDH, KMT2E, TLCD5, FAM117A, TARS2, ZNF33B, RAB35, HSD17B14, DAB1, PYGO2, TMEM42, SMIM19, PCF11, LOH12CR2, DNHD1, UTP3, COL24A1, CBLL1, NXPH1, ANKZF1, H1-2, TRAF6, TBC1D14, PI4K2B,
VIRMA, UFC1, CAMSAP2, LOC100505564, TOMM40L, PLA2G6, FAM149A, HCG26, CNDP1, DDX28, NOA1, PABIR1, GNPTG, CHIC1, BSN-DT, RABGAP1L, PREB, LTAP1, MEF2D, PPARGC1A, CUEDC2, ZNF706, ZNF217, SPATA31E1, TMEM169,
CYTIP, LSMEM2, OAS2, CCNL1, SLC44A1, HAPSTR1, BTG4, LINC00173, ZNF691, BCL9, MCC, RUSF1, NDUFS2, CYB5D2, ZBED3, ZNF839, DEPTOR, RCAN2, HSPBAP1, MPV17, DCTN2, ZNF777, UNC13C, TMEM109, OSBP,
TBCC, DNASE2, APBB1IP, NME3, CRY2, SLC9B2, C8B, EZH1, RNF14, ZXDB, CAV3, CSH1, CCND2, TENT5D, CLCN7, LOC285847, ELP3, TUBGCP6, TCTA, SLC10A7, MAP1LC3B, PELI1, FAN1, NOS1AP, EIF3E,
FOXN3, AP3M1, NACA2, PLAG1, DENND1B, HSPA1L, GARIN1A, SH3BGRL2, IL38, POP5, CLDN14, STK33, DBIL5P2, ALG2, RAF1, PPP6R2, CARS1, KRCC1, TIMD4, CYLD

Low expression (371):
COX7A2, CCNB1IP1, DYNC2I2, NUDT15, ACOT7, PTTG1, ACADS, DEPDC4, OLA1, ECT2, TAF1A, GATAD2A, STIL, LPCAT3, RRM2, CENPW, BRIP1, ANLN, AEBP2, PSRC1, JPT1, CDCA3, MPHOSPH8, CCNE2, CDKN3,
MED21, SLC20A1, ACACA, PCLAF, KIF23, PSMD14, POLE2, TTK, TMEM106C, SSX2IP, CENPF, TUBA1C, RHNO1, CKS2, GPR183, EXO1, TOP2A, TPI1, ATP1A1, CNIH4, WRAP53, TULP3, ADIPOR2, CENPN, CKAP2L,
SSB, FOXM1, NOTCH1, MELK, TTYH3, CDC20, CDC7, DCLRE1B, LIMS1, PCNA, NCAPH, ZDHHC20, EFCAB11, KIF20A, CENPK, TMEM185B, CDC45, DEPDC1B, KANK2, SPC25, TUBA1B, RAPGEF6, AURKB, NUSAP1, BIRC5,
PTTG3P, SMYD2, NEK2, FBXO5, DTL, CENPI, DNM1L, GPSM2, UNG, CCNA2, FKBP3, SACK1D, DLGAP5, CIP2A, TPX2, NENF, GMNN, RACGAP1, DEK, PSPC1, IFTAP, STRAP, GARIN5B, GINS1, LDLR,
AHCTF1, USP33, C5orf34, PRKRA, LGALS8, MYO19, CMAS, ZNF367, KIF4A, CDC25C, CEP55, CDH16, CCND3, DIAPH3, CDC6, REV1, ZWINT, NCAPD2, RAD51AP1, GSS, CCNB2, MCM4, P2RY13, ASF1B, ESPL1,
MAST2, GGCT, TNRC18, MT4, BMPER, GAPDH, NCAPG, SPAG5, TUBB4B, PDILT, VANGL1, NLN, ABCD3, PACC1, GTSE1, NMRAL1, DEPDC1, HMMR, CEP78, HAT1, TKT, MPDU1, SSX1, UBE2T, CENPA,
CEP43, CD99, DDX23, PRDX1, E2F7, MTHFD1, HROB, TYMS, APOD, SAPCD2, SGO2, TTTY14, TRAF3, PAFAH1B3, PLXNB2, RMI2, MNS1, DYNLT1, MTFR2, CENPM, CDK1, DESI2, WDR77, IARS2, NUDT1,
SARS2, SKA3, AKNAD1, MAD2L1, USP54, RAD54L, KANSL2, NCAPG2, MIS18BP1, MIDN, KIF2C, MCM10, SLC6A6, POC1A, ID1, STARD7, SLF1, TACC3, PBK, SCGB1C1, PRXL2B, ATAD2, FANCI, KIF18A, MRPL51,
TMEM177, PRC1, HEATR1, ICMT, AURKA, CDCA5, TPMT, TMEM182, CCDC89, PANK1, HEATR5A, CARHSP1, PKM, BIVM, NAB1, HECTD1, ESCO2, NUP58, BPNT1, TMEM181, PDLIM7, TLCD3A, CDKN1A, AUNIP, RAB4A,
RGS19, KIF14, CCDC18, ERCC6L, TOM1L1, FANCB, NDP, KIFC1, TAF5L, CHEK1, RBBP9, GLMN, TJP2, CDCA8, PTBP1, NDC1, PPDPF, KIF20B, ADK, SMYD3, ZFP69B, DERA, PCGF2, CFAP52, PAQR9,
CD81, MKI67, SDHAF3, ASPM, TK1, ERICH5, SH3GL1, TROAP, PPIG, PGM2, ARL4D, PTGR1, E2F8, SERPINA2, ORC4, RNF207, LIMA1, BUB1B, CDCA4, ZCCHC2, GPI, TRIM14, LSM4, OIP5, PKD2,
SLC25A33, SKA2, FUCA2, PCDHB3, CENPS, ICAM3, CCNB1, TRIP13, EXTL2, NDC80, EIF5B, DGKQ, PCMT1, CCDC47, DSCC1, CCNE1, PLK4, SOD2, USP1, ING1, SPIDR, MCM8, ARHGAP35, TUBA3C, TGFBRAP1,
LOC100288637, MGST2, CDCA2, FANCL, KIF15, CCNJL, ENOSF1, BRD8, H4C3, PTPRJ, RABEPK, MFSD2A, WDHD1, LIG1, G2E3, UCA1, GALE, VASP, POLQ, HJURP, TFDP1, PRR11, SMC2, MEX3D, TTL,
SIPA1L3, AGPAT2, SPRED2, RNF145, DAB2IP, CENPO, PDSS2, CIT, ID3, SNRPB, PPME1, CDK2, RAD54B, ZZZ3, ORC1, HARS2, GNPNAT1, MBNL2, TNFRSF12A, SPAG16, METRN, GCAT, ACAT2, MYO1E, PFKFB3,
ESM1, GINS2, CNGA1, WEE1, FIGLA, RFC3, POLD3, PTK2, H2AX, NBN, SFXN3, ZWILCH, RECQL4, FANCG, GRK6, SPHAR, IFT25, CUEDC1, MCM7, VAV2, ARF3
